Factor: Q86MH8 (part 2 of 3)
Species: Caenorhabditis elegans
Database: GTRD 18.06
Method: at least one ChIP-seq meta-cluster of the factor in the promoter, -1000 to +100 bp from the transcription start site

Bound genes, continued:
F09B9.8, F09B9.t1, F09C12.2, F09C8.1, F09C8.2, F09E10.10, F09E10.14, F09E5.11, F09E5.18, F09E5.22, F09E5.3, F09E5.9, F09F7.5, F09F7.6, F09G2.14, F09G2.2, F09G8.7, F10A3.17, F10C1.14, F10C1.16, F10C1.17, F10C1.18, F10C1.9, F10C1.t2, F10C2.3,
F10D2.13, F10D2.8, F10D7.5, F10E9.11, F10E9.12, F10E9.13, F10E9.3, F10E9.4, F10E9.5, F10E9.7, F10F2.10, F10G7.5, F10G7.9, F11A1.t2, F11A10.6, F11A10.9, F11C1.1, F11C1.7, F11C7.6, F11E6.11, F11E6.19, F11G11.5, F12D9.5, F12D9.7, F12D9.t2,
F12D9.t3, F12D9.t4, F12F6.11, F12F6.13, F12F6.14, F12F6.17, F13A7.11, F13A7.14, F13B12.1, F13B12.3, F13C5.2, F13D11.13, F13D11.7, F13D11.9, F13E9.13, F13E9.20, F13G3.10, F13G3.6, F13G3.7, F13H10.11, F13H10.3, F13H10.6, F13H10.8, F13H6.11, F13H6.7,
F13H6.9, F13H8.1, F13H8.2, F14B4.4, F14B4.t1, F14B4.t2, F14B6.6, F14B8.t1, F14F3.5, F14F7.6, F14F7.t1, F14H3.12, F14H8.8, F15B9.14, F15B9.t1, F15D3.t1, F15E6.3, F15G9.8, F15G9.t1, F15G9.t2, F16A11.1, F16A11.13, F16A11.7, F16B12.6, F16B4.2,
F16F9.1, F16F9.4, F16G10.6, F17A9.4, F17B5.1, F17C11.11, F17C11.12, F17C11.15, F17C11.16, F17C11.20, F17C11.21, F17C11.24, F17C11.4, F17C8.10, F17C8.12, F17C8.8, F17E5.2, F17H10.1, F17H10.8, F17H10.t1, F18C5.10, F18C5.13, F18C5.t1, F18G5.6, F18H3.1,
F18H3.4, F18H3.7, F19B10.1, F19B10.13, F19B10.14, F19B2.5, F19B2.6, F19C6.11, F19C6.12, F19C6.4, F19C6.8, F19F10.11, F19G12.10, F19H6.t1, F19H8.6, F19H8.t1, F20D1.13, F20D1.15, F20D1.3, F20D12.10, F20D12.12, F20D6.5, F20G2.7, F20G2.9, F20H11.4,
F21A3.11, F21C10.10, F21C10.3, F21C3.t1, F21D5.3, F21D5.4, F21D5.7, F21F8.6, F21G4.1, F22A3.11, F22A3.13, F22A3.14, F22A3.17, F22A3.9, F22B3.16, F22B3.19, F22B3.20, F22B7.16, F22B7.t1, F22B7.t2, F22B7.t5, F22B8.7, F22B8.9, F22D3.4, F22D3.7,
F22D3.8, F22E12.10, F22E12.9, F22E5.13, F22E5.17, F22E5.21, F22E5.6, F22E5.8, F22E5.9, F22F1.10, F22F1.6, F22F1.7, F22F1.8, F22F1.9, F22F1.t1, F22F1.t6, F22F1.t7, F22F1.t9, F22F7.2, F22F7.7, F22F7.8, F22G12.8, F22G12.t1, F22H10.2, F22H10.3,
F23A7.t1, F23C8.13, F23C8.14, F23D12.11, F23D12.t1, F23D12.t2, F23F1.5, F23F12.13, F23H11.4, F23H11.5, F25B4.3, F25B4.4, F25B4.7, F25C8.1, F25D1.11, F25D1.5, F25D7.11, F25D7.9, F25E5.1, F25F6.4, F25F6.t1, F25F6.t2, F25G6.9, F25H2.15, F25H2.4,
F25H5.8, F25H5.9, F25H9.7, F26A1.1, F26A3.4, F26C11.1, F26D11.12, F26D11.13, F26D11.16, F26E4.14, F26E4.16, F26E4.17, F26E4.7, F26F12.11, F26F12.2, F26F12.3, F26F2.7, F26F4.14, F26F4.9, F26G1.11, F26H11.4, F27C1.16, F27C1.17, F27C1.2, F27D4.4,
F27D4.7, F27D4.9, F27D9.11, F27D9.12, F27D9.13, F27D9.9, F27E11.6, F27E11.t1, F27E5.9, F28A12.7, F28A12.9, F28C1.3, F28C10.3, F28C6.11, F28D1.13, F28F5.11, F28F5.6, F28F5.t1, F28F8.11, F28F8.12, F28F8.9, F28F8.t3, F28F8.t4, F28H6.7, F28H6.8,
F28H6.9, F28H6.t1, F28H6.t2, F28H6.t3, F28H6.t5, F28H6.t6, F28H7.3, F29A7.9, F29B9.11, F29C4.12, F29C4.9, F29C4.t1, F29D10.6, F29D10.7, F29F11.13, F29F11.15, F29F11.21, F29F11.7, F29G9.10, F30A10.9, F30F8.5, F30H5.4, F31D4.2, F31D4.5, F31E3.10,
F31E8.10, F31E8.15, F31E8.16, F31E8.21, F31E8.4, F31E8.8, F31E9.3, F31F4.1, F31F7.1, F31F7.5, F31F7.6, F31F7.7, F32A11.1, F32A5.8, F32A6.12, F32A6.t1, F32B4.t1, F32B5.17, F32B5.6, F32D1.3, F32D8.12, F32D8.13, F32D8.14, F32D8.5, F32E10.10,
F32F2.2, F32H2.10, F32H5.1, F33A8.11, F33C8.7, F33C8.8, F33C8.9, F33G12.t1, F33H12.7, F33H2.3, F34D10.4, F34H10.7, F34H10.t1, F35A5.10, F35A5.8, F35A5.t1, F35B12.10, F35B12.13, F35C11.4, F35C5.1, F35C8.5, F35D11.4, F35E12.6, F35E12.9, F35F10.1,
F35F11.4, F35G12.7, F35G2.3, F35H8.10, F35H8.t1, F36A2.7, F36A2.9, F36D3.1, F36D4.10, F36D4.11, F36D4.4, F36D4.5, F36D4.t2, F36G9.13, F36H1.13, F36H1.17, F36H12.14, F36H12.65, F36H12.66, F37A8.7, F37B12.3, F37C12.10, F37C12.21, F37C4.5, F37F2.2,
F37F2.4, F38A1.11, F38A1.17, F38A1.8, F38A5.2, F38A6.4, F38A6.7, F38B6.4, F38B7.15, F38B7.16, F38B7.3, F38E1.6, F38E11.14, F38E9.10, F38E9.8, F38E9.t2, F38G1.t2, F38H4.16, F39B1.5, F39B1.t1, F39B2.14, F39B2.3, F39C12.1, F39C12.6, F39D8.3,
F39E9.10, F39G3.3, F40A3.3, F40B5.2, F40B5.6, F40B5.7, F40E3.5, F40F11.3, F40F11.5, F40F4.7, F40F8.11, F40F9.14, F40G9.5, F41A4.3, F41A4.t1, F41C6.7, F41D9.12, F41D9.15, F41D9.9, F41D9.t1, F41D9.t2, F41D9.t3, F41E6.15, F41E6.5, F41G4.11,
F41H10.3, F41H10.36, F41H10.4, F42A10.11, F42A10.12, F42A10.5, F42A10.7, F42A10.t1, F42A10.t2, F42A9.17, F42C5.12, F42C5.14, F42C5.16, F42D1.13, F42D1.7, F42D1.t1, F42F12.14, F42F12.4, F42F12.t1, F42G10.4, F42G10.t1, F42G2.10, F42G2.2, F42G2.9, F42G2.t1,
F42G4.5, F42G4.6, F42G8.16, F42H10.2, F43A11.8, F43C11.7, F43C9.t1, F43D2.7, F43E12.1, F43E12.4, F43E12.6, F43E12.t1, F43E2.1, F43G6.14, F44A2.10, F44A2.t1, F44A6.4, F44A6.5, F44B9.11, F44B9.8, F44E2.8, F44E2.9, F44E5.14, F44E5.4, F44E5.5,
F44E7.13, F44E7.17, F44E7.4, F44E7.5, F44E7.9, F44E8.43, F44E8.44, F45B8.9, F45E1.5, F45F2.10, F45G2.12, F45G2.t1, F45H7.t1, F46A8.1, F46A8.12, F46A8.3, F46B6.15, F46F11.12, F46F2.12, F46F3.10, F46F3.6, F46F6.5, F46G10.1, F46G10.4, F46G11.11,
F46G11.19, F46G11.t1, F46G11.t2, F46H5.2, F46H5.3, F46H5.4, F46H6.12, F46H6.5, F46H6.7, F46H6.8, F47B10.11, F47B3.9, F47B7.10, F47B7.12, F47B7.2, F47B8.17, F47B8.3, F47B8.4, F47C8.4, F47D12.9, F47E1.13, F47E1.t1, F47F2.10, F47F2.5, F47F6.13,
F47F6.15, F47G4.10, F47G4.11, F47G4.12, F47G4.13, F47G4.9, F47G6.t1, F47H4.2, F48A11.4, F48A9.2, F48A9.5, F48C11.6, F48C5.7, F48C5.8, F48D6.4, F48D6.5, F48D6.6, F48E3.11, F48E8.8, F48F7.5, F48F7.6, F48G7.10, F48G7.4, F48G7.5, F49B2.8,
F49C12.7, F49C5.14, F49C5.15, F49C5.t2, F49C5.t3, F49C5.t4, F49D11.12, F49D11.t1, F49D11.t2, F49E2.2, F49E2.t1, F49H12.11, F49H6.16, F49H6.5, F49H6.8, F52B10.11, F52B10.13, F52B10.14, F52B10.15, F52B10.4, F52B10.6, F52B11.5, F52B5.9, F52C12.2, F52C9.10,
F52C9.3, F52C9.t1, F52D10.12, F52D10.7, F52E1.14, F52E1.15, F52E10.10, F52E10.12, F52E10.7, F52E10.8, F52E10.t3, F52E10.t4, F52E10.t5, F52G2.3, F52G3.1, F52H2.10, F52H2.14, F52H2.3, F52H2.5, F52H2.t1, F52H2.t2, F52H3.6, F53A2.9, F53A9.1, F53A9.6,
F53A9.8, F53B2.8, F53C11.5, F53C3.1, F53C3.6, F53E10.1, F53F8.10, F53F8.5, F53F8.t1, F53H1.3, F53H2.3, F53H4.4, F53H4.6, F53H8.3, F54A3.10, F54A5.4, F54B11.11, F54B11.14, F54B11.5, F54B8.4, F54C4.4, F54C9.12, F54C9.14, F54C9.16, F54C9.17,
F54C9.3, F54D10.5, F54D11.4, F54D5.22, F54D5.3, F54D5.9, F54D7.8, F54D8.7, F54E2.1, F54E7.10, F54E7.11, F54F12.1, F54F12.3, F54F12.5, F54F2.13, F54F3.2, F54G8.6, F54H12.9, F54H5.10, F54H5.12, F54H5.14, F54H5.2, F54H5.7, F55A11.1, F55A11.10,
F55A11.11, F55A11.13, F55A12.13, F55A12.16, F55A12.5, F55B11.4, F55C10.8, F55C12.10, F55D12.2, F55F10.1, F55F3.8, F55F3.9, F55F3.t1, F55F3.t2, F55F8.3, F55G11.8, F55G7.1, F55G7.6, F55G7.t2, F55H12.3, F55H12.7, F56A11.12, F56A12.8, F56A8.10, F56A8.3,
F56B3.11, F56C11.3, F56C3.t1, F56C4.4, F56C9.10, F56D12.10, F56D5.6, F56F11.7, F56F3.10, F56F3.11, F56F3.t1, F56F4.10, F56F4.11, F56F4.t2, F56G4.6, F56H11.11, F56H11.8, F56H11.9, F56H9.2, F57A10.2, F57A8.1, F57B10.17, F57B9.1, F57C12.2, F57C2.5,
F57F4.5, F57F5.7, F57F5.t1, F57G12.1, F57G12.3, F57G12.6, F57G12.8, F57G8.12, F57G8.13, F57G8.t3, F57G8.t4, F58A6.1, F58A6.12, F58B4.5, F58D5.10, F58D5.t1, F58E6.8, F58F12.1, F58F9.3, F58G1.11, F58G6.3, F58G6.7, F58H1.3, F58H1.6, F59A2.5,
F59A3.14, F59A6.11, F59A7.8, F59B1.2, F59B1.6, F59B1.8, F59B10.6, F59C12.10, F59C12.11, F59C12.7, F59C12.9, F59C12.t2, F59C12.t3, F59C6.10, F59C6.15, F59C6.18, F59C6.19, F59F3.10, F59F4.3, F59G1.11, F59G1.14, F59G1.4, F59H5.5, faah-2, faah-3,
fah-1, fahd-1, famh-136, fan-1, far-7, farl-11, fars-1, fat-3, fau-1, fbl-1, fbxa-105, fbxa-11, fbxa-124, fbxa-127, fbxa-128, fbxa-13, fbxa-134, fbxa-138, fbxa-146, fbxa-156, fbxa-162, fbxa-175, fbxa-180, fbxa-182, fbxa-189,
fbxa-190, fbxa-21, fbxa-219, fbxa-24, fbxa-25, fbxa-26, fbxa-27, fbxa-29, fbxa-3, fbxa-30, fbxa-31, fbxa-32, fbxa-33, fbxa-34, fbxa-35, fbxa-37, fbxa-4, fbxa-51, fbxa-55, fbxa-57, fbxa-59, fbxa-6, fbxa-60, fbxa-67, fbxa-69,
fbxa-70, fbxa-72, fbxa-73, fbxa-74, fbxa-76, fbxa-77, fbxa-79, fbxa-82, fbxa-85, fbxa-87, fbxa-89, fbxa-9, fbxa-90, fbxa-99, fbxb-58, fbxb-7, fbxb-72, fbxb-85, fbxb-88, fbxc-19, fbxc-23, fbxc-29, fbxc-33, fbxc-44, fbxc-54,
fbxc-58, fbxl-2, fbxl-3, fcd-2, fce-2, fdgt-1, fdr-1, fdx-2, fem-2, fib-1, figl-1, fil-2, fip-1, fipp-1, fipr-17, fkb-1, fkb-2, fkb-6, fkh-7, fkh-9, flap-1, flcn-1, fld-1, flp-23, flr-4,
flwr-1, fmo-2, fmo-5, fnta-1, fntb-1, folt-2, fpn-1.1, frg-1, frl-1, frm-2, frm-4, frpr-5, fshr-1, ftn-1, ftt-2, fubl-2, fum-1, fust-1, fut-2, gad-1, gad-3, galt-1, gap-3, garr-1, gasr-8,
gba-1, gba-4, gbas-1, gbb-1, gbh-1, gbh-2, gcc-1, gck-1, gcl-1, gclm-1, gcn-1, gcn-2, gcsh-2, gcst-1, gcy-11, gcy-28, gcy-33, gcy-35, gda-1, gdh-1, gei-6, gem-4, gex-3, gex-4, gfi-3,
gfm-1, gid-2, gid-7, gid-8, git-1, gld-2, gldc-1, gldi-2, gldi-3, gldi-4, gldi-8, glel-1, glit-1, gln-1, gln-3, glo-4, glr-6, glrx-10, gly-13, gly-5, gly-7, gly-9, gmeb-1, gmpr-1, gmps-1,
gna-1, gob-1, golg-4, got-2.2, gpa-1, gpa-17, gpa-9, gpap-1, gpcp-2, gpd-2, gpdh-1, gpdh-2, gphr-1, gpx-2, gpx-5, grk-1, grl-15, grld-1, grp-1, grwd-1, gsa-1, gskl-1, gsox-1, gsp-2, gsr-1,
gss-1, gst-1, gst-13, gst-2, gst-20, gst-22, gst-27, gst-29, gst-32, gst-33, gst-36, gst-38, gst-4, gst-42, gst-43, gst-44, gst-5, gst-7, gst-9, gstk-1, gstk-2, gsto-1, gsy-1, gtbp-1, gtl-1,
gtnt-1, gtnt-28, gtnt-42, gtsf-1, gut-2, H01G02.3, H01M10.1, H05C05.1, H06A10.3, H06A10.t1, H06H21.8, H06I04.11, H06I04.12, H06I04.13, H06I04.8, H06I04.9, H08J11.11, H08J11.13, H08J11.8, H08J11.t3, H08J11.t4, H08J11.t5, H09I01.2, H10E21.1, H14A12.8,
H14E04.2, H18N23.2, H19M22.8, H20E11.1, H28G03.2, H28G03.8, H35B03.2, H35N09.3, H35N09.t1, H35N09.t2, H36N01.1, H36N01.4, H40L08.1, H41C03.3, H43E16.1, hacd-1, hach-1, hacl-1, hadb-1, haf-1, haf-3, haf-4, haf-6, haf-7, haf-9,
haps-1, har-1, hars-1, hat-1, hcp-3, hcp-6, hda-11, hda-6, hecd-1, hel-1, hex-3, hgap-1, hgap-2, hgo-1, hid-1, hil-2, hil-3, hil-7, him-17, him-8, hinf-1, hint-3, hip-1, hira-1, his-24,
his-26, his-3, his-31, his-32, his-37, his-38, his-4, his-40, his-5, his-59, his-6, his-60, his-61, his-62, his-63, his-64, his-67, his-68, his-7, his-72, his-8, hizr-1, hlb-1, hlh-11, hlh-13,
hlh-30, hmg-1.1, hmg-1.2, hmg-11, hmg-20, hmg-4, hmg-6, hmgr-1, hmgs-1, hmit-1.1, hmit-1.3, hmp-1, hosl-1, hphd-1, hpk-1, hpo-10, hpo-13, hpo-15, hpo-18, hpo-19, hpo-29, hpo-34, hpo-35, hpo-8, hpo-9,
hpr-17, hpr-9, hprt-1, hrg-1, hrg-10, hrg-11.2, hrg-3, hrg-4, hrg-6, hrg-7, hrg-9, hrpa-1, hrpf-1, hrpf-2, hrpk-1, hrpl-1, hrpr-1, hrpu-1, hrpu-2, hsb-1, hsp-1, hsp-110, hsp-16.2, hsp-16.20, hsp-16.41,
hsp-3, hsp-6, hsp-60, hsp-70, hsp-90, hsr-9, hst-2, hst-6, htz-1, hum-5, hum-8, hxk-2, hxk-3, hyl-1, hyl-2, hyls-1, icap-1, icd-1, icd-2, idha-1, idhb-1, idhg-1, idhg-2, idpb-4, idpp-5,
ifb-2, ifbp-1, ifc-1, ifc-2, ifd-1, ifd-2, ife-2, ife-3, ife-4, ifet-1, iff-2, ifg-1, ifo-1, ift-81, ify-1, ikke-1, ile-1, ile-2, ilkp-1, ilys-5, ima-1, ima-2, ima-3, imb-1, imb-2,
imb-3, immp-1, immt-1, imp-2, impt-1, inf-1, inft-2, ins-12, ins-35, ins-37, ins-39, ins-7, intk-1, ints-1, ints-11, ints-2, ints-4, ints-5, ints-8, ints-9, inx-12, inx-15, inx-16, ipla-1, ipla-2,
ipla-6, ipla-7, ippk-1, ire-1, irg-2, irg-4, irg-7, irg-8, irld-46, irld-6, iscu-1, islo-1, isp-1, istr-1, isw-1, isy-1, itsn-1, ivd-1, ivns-1, JC8.17, jhdm-1, jmjc-1, jmjd-1.2, jmjd-4, jtr-1,
jun-1, K01A12.9, K01A12.t2, K01A12.t4, K01A12.t5, K01A2.12, K01D12.18, K01G5.10, K01G5.11, K02A11.7, K02A4.11, K02A4.3, K02A4.4, K02A4.9, K02A4.t1, K02A6.3, K02B12.11, K02B12.t1, K02B9.6, K02B9.7, K02B9.9, K02C4.2, K02C4.5, K02C4.7, K02C4.8,
K02D10.4, K02D10.8, K02D7.8, K02D7.t1, K02E10.4, K02E10.6, K02E2.11, K02E7.6, K02F2.11, K02F3.15, K02F3.2, K03B8.15, K03B8.17, K03B8.t1, K03C7.10, K03C7.11, K03C7.12, K03C7.14, K03C7.15, K03C7.7, K03C7.9, K03H1.19, K03H6.11, K03H6.8, K03H6.9,
K03H6.t1, K03H9.8, K04A8.1, K04A8.10, K04A8.t2, K04A8.t3, K04B12.2, K04B12.8, K04C1.2, K04C1.3, K04C2.10, K04C2.11, K04C2.3, K04C2.t1, K04C2.t2, K04C2.t3, K04D7.17, K04D7.8, K04D7.9, K04F10.1, K04F10.7, K04G2.15, K04G7.1, K05B2.9, K05C4.2,
K05C4.7, K05F1.6, K05F6.10, K05G3.t1, K06A4.13, K06A4.7, K06A4.t1, K06A5.3, K06G5.10, K06G5.5, K06G5.6, K06G5.8, K06H7.2, K06H7.7, K07A1.10, K07A1.19, K07A1.t1, K07A9.5, K07A9.6, K07B1.7, K07C10.2, K07C10.5, K07C10.6, K07C10.t1, K07C5.11,
K07C5.13, K07C5.2, K07C5.3, K07D4.1, K07D4.2, K07E3.1, K07E3.2, K07E3.4, K07E8.13, K07E8.14, K07F5.12, K07G5.5, K07H8.14, K08A2.12, K08A2.16, K08B12.6, K08B12.7, K08B12.8, K08B5.2, K08B5.4, K08B5.5, K08B5.t1, K08B5.t2, K08C7.9, K08D10.13,
K08D12.3, K08D8.3, K08D8.6, K08D9.10, K08E7.11, K08E7.12, K08E7.t1, K08F11.6, K08F11.7, K08F4.14, K08F4.3, K08F9.1, K08F9.3, K08F9.4, K08H2.10, K08H2.t1, K09A11.10, K09A11.t1, K09C4.1, K09C4.10, K09C8.11, K09C8.7, K09C8.t1, K09D9.1, K09E2.3,
K09E9.1, K09E9.12, K09E9.4, K09E9.5, K09E9.9, K09F5.9, K10B2.4, K10B3.5, K10C2.7, K10C3.10, K10C8.5, K10C8.t1, K10D11.2, K10D11.5, K10D11.6, K10D2.5, K10H10.11, K11C4.6, K11D12.13, K11D2.4, K11D9.10, K11E4.11, K11E4.7, K11E4.9, K11E4.t1,
K11E4.t2, K11E4.t3, K11E4.t5, K11E4.t6, K11H12.12, K11H12.13, K11H12.8, K11H12.t1, K11H3.11, K11H3.5, K11H3.9, K11H3.t2, K12C11.3, K12C11.6, K12D12.5, K12G11.8, K12H4.5, K12H6.12, K12H6.6, kars-1, kbp-3, kbp-4, kbp-5, kbrl-1, kcmf-1,
kel-1, kel-8, kgb-1, kin-10, kin-14, kin-29, kin-3, klc-1, kle-2, klf-1, klo-1, klp-11, klp-13, klp-15, klp-18, klp-19, klp-7, knl-1, knl-2, knl-3, kola-1, kola-2, kola-4, kri-1, krr-1,
ksr-2, kvs-3, kvs-5, kynu-1, lact-1, lact-2, lact-4, lact-6, lact-9, lap-2, larp-1, larp-5, lat-1, latd-1, lbp-3, lbp-4, lbp-7, lbp-9, lcmt-1, ldp-1, lea-1, lec-1, lec-10, lec-11, lec-12,
lec-2, lec-4, lec-6, lec-9, lelo-4, lem-2, lem-4, let-19, let-23, let-383, let-504, let-522, let-526, let-607, let-630, let-70, let-721, let-805, let-858, let-99, lev-11, lev-9, lex-1, lfe-2, lgc-25,
lgc-37, lgg-1, lgg-2, lgg-3, lgl-1, lgmn-1, lhgd-1, lias-1, lid-1, lido-15, lido-7, lig-4, lim-8, lin-13, lin-14, lin-15B, lin-23, lin-24, lin-25, lin-28, lin-35, lin-36, lin-38, lin-4, lin-40,
lin-42, lin-45, lin-46, lin-49, lin-53, lin-54, lin-59, lin-66, lin-7, lin-9, linc-100, linc-107, linc-108, linc-109, linc-118, linc-119, linc-123, linc-125, linc-135, linc-138, linc-143, linc-15, linc-150, linc-153, linc-167,
linc-2, linc-22, linc-27, linc-33, linc-34, linc-38, linc-44, linc-49, linc-53, linc-54, linc-60, linc-61, linc-69, linc-78, linc-8, linc-83, linc-84, linc-91, linc-92, linc-97, lipl-1, lipl-2, lipl-4, lipl-5, lips-5,
lir-3, lis-1, lit-1, LLC1.120, lmd-1, lmd-2, lmp-2, lmtr-3, lnp-1, lntl-1, lon-2, lpd-2, lpd-3, lpd-6, lpd-7, lpd-9, lrk-1, lro-1, lron-10, lron-13, lron-7, lron-8, lrpr-1, lsd-1, lsm-1,
lsm-6, lsm-7, lst-5, lst-6, lsy-12, lsy-13, lsy-2, lsy-22, ltah-1.2, ltd-1, luc-7L3, lys-1, lys-4, lys-6, lys-7, lys-8, M01A8.1, M01E10.5, M01E10.t1, M01E5.3, M01E5.4, M01E5.8, M01E5.t1, M01F1.4, M01G12.8,
M01G12.9, M01G5.1, M01H9.4, M01H9.9, M02B7.2, M02D8.3, M02F4.1, M02F4.12, M02F4.t1, M02F4.t2, M02H5.8, M03C11.3, M03D4.78, M03F8.8, M04C3.1, M04C9.3, M04F3.4, M05B5.7, M05B5.9, M106.6, M110.3, M117.12, M117.3, M163.11, M163.12,
M163.13, M163.14, M163.15, M163.19, M163.20, M163.t2, M176.5, M176.9, M28.13, M28.8, M57.t1, M6.10, M7.12, M7.15, M88.10, maa-1, mab-10, mab-20, mab-3, madd-3, madf-10, madf-11, madf-2, madf-6, madf-9,
mafr-1, mag-1, mai-1, mai-2, mak-1, mak-2, malt-1, manf-1, mans-1, mans-3, maoc-1, maph-1.1, marb-1, marc-6, mask-1, mat-1, math-20, math-21, math-27, math-33, max-2, mbf-1, mbk-1, mbk-2, mboa-2,
mboa-7, mca-2, mcd-1, mce-1, mcm-10, mcm-2, mcm-3AP, mcm-4, mcm-7, mcrs-1, mcu-1, mdf-1, mdf-2, mdh-2, mdl-1, mdt-1.2, mdt-18, mdt-19, mdt-22, mdt-6, mdt-9, mec-10, mec-17, mec-6, mef-2,
meic-1, mekk-3, mel-32, mel-46, melo-1, melo-2, memb-1, men-1, mes-2, mes-3, mes-6, met-1, metl-1, metl-2, mev-1, mex-1, mfsd-11, mfsd-13.1, mfsd-8.1, mfsd-8.2, mfsd-8.3, mgrn-1, mib-1, mics-1, micu-1,
micu-3, mif-1, mif-3, mif-4, mig-1, mig-10, mig-22, mig-23, mig-38, mig-5, miga-1, mir-1817, mir-1831, mir-1832.2, mir-2210, mir-2213, mir-2214, mir-2216, mir-229, mir-238, mir-239.1, mir-239.2, mir-240, mir-241, mir-248,
mir-253, mir-270, mir-353, mir-354, mir-392, mir-4815, mir-4920, mir-4929, mir-4934, mir-4936, mir-51, mir-53, mir-54, mir-55, mir-5549, mir-5551, mir-5592.1, mir-5595, mir-56, mir-58.1, mir-60, mir-63, mir-64, mir-65, mir-70,
mir-72, mir-75, mir-77, mir-786, mir-80, mir-800, mir-8186.2, mir-8192, mir-8196.1, mir-82, mir-8201, mir-83, mir-90, misc-1, mix-1, miz-1, mlc-4, mlc-5, mlc-7, mlcd-1, mlk-1, mlp-1, mma-1, mmad-1, mmcm-1,
mms-19, mnk-1, mob-1, mob-2, mob-3, mocs-1, moe-3, mog-1, mog-3, mog-4, mog-5, mogs-1, mom-1, mop-25.1, mpc-1, mpc-2, mpdu-1, mpk-2, mppb-1, mpst-3, mpz-3, mpz-5, mrck-1, mre-11, mrg-1,
mrp-2, mrp-3, mrp-5, mrpl-1, mrpl-12, mrpl-13, mrpl-15, mrpl-17, mrpl-18, mrpl-23, mrpl-28, mrpl-32, mrpl-34, mrpl-35, mrpl-36, mrpl-37, mrpl-39, mrpl-40, mrpl-45, mrpl-47, mrpl-49, mrpl-55, mrpl-58, mrpl-9, mrpr-1,
mrps-10, mrps-16, mrps-17, mrps-18B, mrps-21, mrps-24, mrps-28, mrps-31, mrps-35, mrps-7, mrrf-1, mrt-2, msp-52, msra-1, mstr-2, mtch-1, mtcu-2, mtg-1, mtl-1, mtm-3, mtm-5, mtm-6, mtm-9, mtr-4, mtss-1,
mtx-1, mul-1, mut-15, mut-16, mvb-12, mvk-1, myrf-1, mys-1, nap-1, nas-10, nas-19, nas-23, nas-29, nas-39, nasp-2, natb-1, natc-1, nath-10, nbet-1, ncbp-1, nceh-1, ncl-1, ncr-1, ncs-2, ncs-5,
ncx-6, ndab-2, ndc-80, ndk-1, ndua-1, ndua-13, ndua-2, ndua-7, ndua-8, ndub-3, ndub-7, ndub-8, nduc-2, nduf-11, nduf-2.2, nduf-9, ndus-8, nduv-3, ndx-6, ned-8, nefr-1, nex-1, nex-2, nfki-1, nfm-1,
nfx-1, nfya-1, nfyc-1, ngat-1, nhl-2, nhl-3, nhr-104, nhr-109, nhr-11, nhr-110, nhr-112, nhr-119, nhr-12, nhr-121, nhr-122, nhr-123, nhr-13, nhr-130, nhr-131, nhr-132, nhr-133, nhr-134, nhr-135, nhr-136, nhr-137,
nhr-142, nhr-143, nhr-151, nhr-154, nhr-168, nhr-176, nhr-177, nhr-178, nhr-180, nhr-182, nhr-184, nhr-190, nhr-193, nhr-201, nhr-202, nhr-203, nhr-206, nhr-207, nhr-209, nhr-212, nhr-225, nhr-228, nhr-232, nhr-237, nhr-238,
nhr-247, nhr-255, nhr-256, nhr-273, nhr-280, nhr-287, nhr-291, nhr-31, nhr-32, nhr-35, nhr-42, nhr-46, nhr-47, nhr-48, nhr-49, nhr-50, nhr-55, nhr-56, nhr-57, nhr-58, nhr-60, nhr-61, nhr-64, nhr-65, nhr-66,
nhr-68, nhr-69, nhr-7, nhr-78, nhr-79, nhr-8, nhr-80, nhr-83, nhr-87, nhr-88, nhr-90, nhr-92, nhr-97, nhr-99, nhx-1, nhx-2, nhx-5, nid-1, nifk-1, nipa-1, nipi-3, nkat-3, nkb-3, nkcc-1, nlp-31,
nlp-34, nlp-40, nlt-1, nmad-1, nmat-2, nmrk-1, nmt-1, nnt-1, nob-1, noca-2, nog-1, nol-10, nol-14, nol-53, nol-56, nol-58, nola-3, nonu-1, nos-3, nosr-1, npp-1, npp-12, npp-13, npp-14, npp-15,
npp-18, npp-19, npp-20, npp-24, npp-25, npp-3, npp-6, npp-7, npp-8, npp-9, npr-23, npr-30, nprt-1, nra-2, nrd-1, nrde-2, nrde-4, nrf-6, nse-4, nsf-1, nspa-9, nspc-17, nspd-7, nspg-10, nspg-14,
nspg-6, nspg-9, nsph-1.2, nstp-10, nstp-4, nstp-6, nstp-8, nsun-5, nsy-1, nta-1, ntfc-1, ntl-11, ntl-2.1, ntl-2.2, nuaf-1, nuaf-3, nubp-1, nuc-1, nucb-1, nucl-1, num-1, nuo-1, nuo-2, nurf-1, nxf-1,
nxt-1, oac-14, oac-20, oac-3, oac-49, oac-50, oac-54, oac-57, oac-6, oac-7, oatr-1, ocr-3, oga-1, ogt-1, orc-5, osgn-1, osta-3, ostd-1, otub-1, otub-2, paa-1, pab-1, pab-2, pabp-2, pafo-1,
pah-1, pak-2, pals-14, pals-19, pals-2, pals-20, pals-22, pals-24, pals-31, pals-32, pals-39, pals-6, paml-2, panl-2, panl-3, pap-1, paqr-1, paqr-2, par-1, par-2, par-5, pas-3, pas-4, pas-5, pas-7,
pash-1, pat-4, pat-6, pbrm-1, pbs-1, pbs-2, pbs-3, pbs-4, pcaf-1, pcca-1, pccb-1, pcf-11, pch-2, pck-2, pcmd-1, pcn-1, pcp-1, pcp-2, pcp-3, pcp-4, pcrg-1, pcs-1, PDB1.1, pde-12, pde-6,
pdhb-1, pdhk-2, pdi-1, pdi-2, pdi-3, pdi-6, pdp-1, pdr-1, pdtf-1, peb-1, penr-1, pept-1, perm-3, pes-5, pes-9, pfas-1, pfd-1, pfd-3, pfd-4, pfd-5, pfd-6, pfkb-1.1, pfs-2, pgm-2, pgm-3,
pgp-1, pgp-12, pgp-2, pgp-8, pgp-9, pgph-2, pgph-3, pha-2, pha-4, phaf-1, phb-1, phb-2, phdh-1, phf-14, phf-34, phip-1, phka-1, phm-2, pho-1, pho-11, pho-9, phyh-1, picd-1, pifk-1A, pifk-1B,
piga-1, pigb-1, pigc-1, pigl-1, pigm-1, piit-1, pin-2, pinn-1, pir-2, pisy-1, pitp-1, pitr-1, pix-1, pkc-1, pkc-2, pkc-3, pkg-2, pkhm-2, plc-2, plc-4, pld-1, plp-2, plpp-1.2, plpp-1.3, plrg-1,
pmk-2, pmk-3, pmlr-1, pmp-1, pmp-2, pmp-4, pmp-5, pms-2, pmt-1, pmt-2, pnk-1, pnk-4, pnn-1, pnpt-1, pod-2, pola-1, pold-2, pole-1, pole-4, polh-1, ppat-1, ppcd-1, ppfr-1, ppfr-2, ppgn-1,
pph-4.1, pph-4.2, pph-5, ppk-1, ppk-3, ppm-1.A, ppm-1.G, ppm-1.H, ppm-2, pptr-2, ppw-1, pqbp-1.1, pqbp-1.2, pqm-1, pqn-16, pqn-18, pqn-20, pqn-21, pqn-39, pqn-41, pqn-42, pqn-51, pqn-59, pqn-70, pqn-71,
pqn-87, praf-3, prcc-1, prel-3, prhg-1, pri-2, prk-1, prk-2, prmt-1, prmt-5, prmt-6, pro-1, prp-19, prp-31, prp-40, prp-8, prp-9, prpf-4, prps-1, prx-1, prx-11, prx-12, prx-13, prx-19, prx-3
